# Vaccinia virus Ankara 78.7k Ankyrin repeat protein f2

Organism: Homo sapiens
Source: Enrichr library Virus-Host PPI P-HIPSTer 2020
Set type: human proteins that interact, or are predicted to interact, with a virus or viral protein
Resource: http://phipster.org/

Genes (85):
A8MYG8, ANKEF1, ANKFY1, ANKIB1, ANKK1, ANKRD10, ANKRD18B, ANKRD20A1, ANKRD20A2P, ANKRD20A3P, ANKRD20A8P, ANKRD23, ANKRD26P1, ANKRD31, ANKRD34B, ANKRD36B, ANKRD36C, ANKRD37, ANKRD39, ANKRD44, ANKRD49, ANKRD50, ANKRD52, ANKRD55, ANKRD61,
ANKRD63, ANKRD65, ANKRD66, ANKS4B, ANKS6, ASB10, ASB13, ASB16, ASB18, ASB3, ASB4, ASB7, BAG3, CASP3, CDK2, CDK4, CDKN2A, ERBB2, ERBB3, ESPN, FEM1A, GABPB1, GRB2, GRK5, GSK3B,
ILK, INVS, KIDINS220, LRRK2, MIB2, NFKB1, NFKB2, NFKBID, NOTCH1, NOTCH4, PLA2G6, PLK1, POTEA, POTEE, POTEH, POTEJ, POTEM, PPP1R12B, PPP1R16A, PPP1R27, PRKACA, RIPK4, SHANK1, SOWAHD, SRC,
STAT1, STAT3, TANC1, TANC2, TNKS2, TP53, TUBB4B, UACA, USH1G, ZDHHC17
